Structure: foregut mesenchyme
Species: Mus musculus
Database: Alliance of Genome Resources curated wild-type expression
Identifier: EMAPA:32923
Parent terms: is a gut mesenchyme; part of foregut
Child terms with annotated genes: thyroid primordium mesenchyme (2); pharyngeal region mesenchyme (1); esophageal region mesenchyme (1); pharynx mesenchyme (130); esophagus mesenchyme (45); stomach mesenchyme (111); gastro-esophageal junction mesenchyme (1)
Aspect: anatomical structure

Genes expressed here (25):
- Agt (angiotensinogen): (TS22, RNA in situ) PMID:9039002
- Barx1 (BarH-like homeobox 1): (TS15, RNA in situ) PMID:22266179
- Bmp4 (bone morphogenetic protein 4): (TS22, RNA in situ) PMID:7589793
- Cdh2 (cadherin 2): (TS14, immunohistochemistry) PMID:11784004; (TS15, immunohistochemistry) PMID:11784004
- Efnb1 (ephrin B1): (TS17, immunohistochemistry) PMID:21539827
- Efnb2 (ephrin B2): (TS17, immunohistochemistry) PMID:21539827; (TS17, knock-in reporter) PMID:21539827
- Efnb3 (ephrin B3): (TS17, immunohistochemistry) PMID:21539827
- Foxf1 (forkhead box F1): (TS16, RNA in situ) PMID:17962963; (TS14, RNA in situ) PMID:17962963
- Foxf2 (forkhead box F2): (TS15, RNA in situ) PMID:14745957
- Gdnf (glial cell line derived neurotrophic factor): (TS22, RNA in situ) PMID:8808409
- Has2 (hyaluronan synthase 2): (TS15, RNA in situ) PMID:10930438
- Isl1 (ISL1 transcription factor, LIM/homeodomain): (TS15, immunohistochemistry) PMID:21220053
- Itga5 (integrin alpha 5 (fibronectin receptor alpha)): (TS20, RNA in situ) PMID:8821033
- Itgb1 (integrin beta 1 (fibronectin receptor beta)): (TS20, RNA in situ) PMID:8821033
- Itgb3 (integrin beta 3): (TS20, RNA in situ) PMID:8821033
- Ncam1 (neural cell adhesion molecule 1): (TS14, immunohistochemistry) PMID:11784004
- Nes (nestin): (TS18, immunohistochemistry) PMID:14706696
- Nkx3-2 (NK3 homeobox 2): (TS15, RNA in situ) PMID:10469600
- Nkx6-1 (NK6 homeobox 1): (TS14, RNA in situ) PMID:16297379; (TS14, immunohistochemistry) PMID:16297379
- Pbx1 (pre B cell leukemia homeobox 1): (TS15, immunohistochemistry) PMID:11118899
- Six2 (sine oculis-related homeobox 2): (TS15, immunohistochemistry) PMID:9551859
- Sox10 (SRY (sex determining region Y)-box 10): (TS16, RNA in situ) PMID:12399307
- Spry2 (sprouty RTK signaling antagonist 2): (TS16, RNA in situ) PMID:11287183
- Vcan (versican): (TS15, RNA in situ) PMID:10930438
- Zfpm2 (zinc finger protein, multitype 2): (TS17, RNA in situ) PMID:10330188; (TS15, RNA in situ) PMID:10330188

Further genes annotated to more specific terms (224):
Abcf3, Acta2, Acvr1, Acvr2a, Acvr2b, Adamts10, Adamts9, Adcy3, Adra2a, Aimp1, Aldh1a1, Aldh1a2, Alk, Alx3, Ano1, Ano3, Ano6, Apcdd1, Aplnr, Arf4, Arf6, Arnt, Axin2, Bmp2, Bmper,
Bmpr1b, C2cd3, Capn6, Ccn2, Ceacam1, Col1a1, Col1a2, Col4a1, Col5a2, Col6a1, Crabp1, Cryab, Cxcr2, Cyp26a1, Cyp26b1, Daam1, Daam2, Dach1, Des, Dgkq, Dipk2a, Dmd, Dmp1, Egfl6, Enpp2,
Epha3, Epha4, Epha6, Epha7, Epha8, Ets1, Extl3, Eya1, Fgf1, Fgf10, Fgf13, Fgf15, Fgf16, Fgf18, Fgf2, Fgf5, Fgf6, Fgf7, Fgf8, Fgf9, Fgfr1, Fn1, Foxc2, Foxl1, Foxm1,
Foxp1, Foxp2, Fst, Fzd4, Gata4, Gli3, Gpc6, Gpx2, Gpx7, Grem1, Grtp1, Gsk3a, Gtf2ird1, H1f10, Hgf, Hic1, Hmgn1, Homer1, Homer3, Hoxa5, Hoxb4, Hoxb5, Hoxb6, Hoxb8, Hoxc5,
Id1, Id2, Id3, Il11ra2, Inhba, Itga9, Jag1, Kit, Krit1, Lama1, Lamb1, Lamc1, Lrrc7, Lrrn1, Lrrtm1, Lsp1, Map2k1, Map2k2, Mapk1, Mapk3, Marcks, Mcu, Mdk, Meis2, Meox2,
Mest, Met, Mir23b, Mir376c, Mir411, Mki67, Mmp2, Mycn, Myf5, Myf6, Myh11, Myod1, Myog, Myot, Neo1, Nid1, Nkx2-5, Nnat, Notch1, Notch2, Notch4, Nrg1, Ntf3, Ntn1, Osr2,
Pcdh19, Pde3a, Pde9a, Pdgfra, Pdgfrb, Pecam1, Pik3r1, Pip4k2a, Ppp1ca, Prnd, Prrx1, Ptch1, Ptch2, Pten, Ptn, Qsox1, Rapgef5, Rara, Rarb, Rdh10, Ror2, Rspo1, Rspo3, Runx3, Rxrg,
Sall1, Satb2, Scube2, Sdc2, Serpinh1, Sfi1, Sfrp5, Slitrk6, Smoc2, Sox8, Sox9, Spire2, Stra6, Svep1, Tacc1, Tbx1, Tbx2, Tbx22, Tbx3, Tcf21, Tead3, Tfap2a, Tgfb1, Tgfb2, Tgfb3,
Tgfbi, Tgfbr2, Timp2, Tle4, Tlx1, Tmcc3, Tmem26, Tnc, Tnfrsf19, Tph1, Tph2, Tubb3, Twist1, Uchl1, Vim, Wdr1, Wls, Wnt10a, Wnt11, Wnt5a, Wnt5b, Ywhae, Zfp503, Zfp750
